gga-miR-1763
Gallus gallus, miRDB v6.0

Method: targets predicted by MirTarget, scored from 50 to 100; a score above 80 is most likely real

Predicted targets, score 80 to 90 (1):
DVL2

Transcript models since retired from RefSeq, score 80 or more (4):
- XM_004943394
- XM_015278874
- XM_015291565
- XM_015291567
